Organism: Homo sapiens
Source: DSigDB
Evidence: kinase inhibitor profiling, Roche panel

Targets (2):
- AURKA (aurora kinase A): Ki 3.98107 nM
- AURKB (aurora kinase B): Ki 3.16228 nM

Compound: Kinome_2043
